Transcription factor: SATB1 (SATB homeobox 1)
Species: Homo sapiens
Database: DoRothEA, low-confidence levels D and E
Confidence scale: A (highest, curated) to E (lowest, predicted from motifs or co-expression)

Confidence D, negative mode of regulation (423):
NUMA1, AC104809.2, DENND2B, ZNF185, RPL19P11, FMO10P, FGF5, PLEKHG5, EPB41L5, GALK1, RN7SL47P, SFSWAP, COL27A1, STK38L, BTNL8, MIR365B, RAB32, AKR1C6P, UGDH, ABCA13, NPIPB2, SNOU13.1, FIGLA, PCSK1, ARHGEF28,
RPL17P25, RNA5SP75, POP4, ITPR1, NUP205, LYPD8, CYCSP45, Y_RNA.317, STAT2, TPH1, CCNY, UNQ6494, RNF217, NPM1P18, HMGB3P24, GDAP1, SLC27A1, RANBP9, MBD5, CFAP65, SDAD1P2, CC2D2A, JSRP1, RAF1P1, CHODL,
OR7A8P, ARHGAP10, P4HA1, TCF7, EXT2, TRANK1, IL13RA1, MIR3149, Y_RNA.540, DEPDC5, RPL31P9, SKINT1L, RPL3P3, LINC01535, CCSER1, CHN2, AC097467.2, LINC00582, RN7SL654P, RPL18AP2, PIGF, NKAIN4, ANK1, RN7SKP45, ACTBP1,
ALCAM, PCDHGA3, FGGY, NCKAP1L, PHKB, LARS2, PDE4D, ATP5MFP3, TSPAN2, LRRC66, CBFA2T2, LINC02147, SPTBN4, LLNLF, COX6CP5, CYBB, SLPI, ZBTB44, AC090018.1, HSD17B11, OTX2, LINC01947, RPL5P13, CYP2E1, GSN,
CMTM3, CPA6, KCNMA1, OTUD7B, RNA5SP292, NAALADL2, DGKI, ILDR2, SEC61A1, CLIC5, ASTL, PIM2, DIAPH2, GRIP1, FOXP2, SLC25A45, DIAPH3, CD8A, PRSS30P, STARD13, XXYAC, PLCG2, SS18L2, DNALI1, RPL35P3,
ACTG1P21, MIR4659A, ACTG2, SCUBE1, AMY2B, CLSTN2, RPSAP44, TRIM55, SMAD4, MIR548AJ1, TEKT5, MID1, PACS1, HIPK4, COBL, SEPTIN7, FRYL, HIBCH, ACOT9, TOX2, CABIN1, PBX2P1, TPCN2, OPRK1, RAB5A,
TFCP2L1, LINC02118, TBC1D10A, RP6, CLDN10, YEATS2, RN7SL601P, HSP90AB2P, LL0XNC01, PRPF31, SNORD5, TPM3, GATM, LINC02603, PTPN9, GOLGA3, SHMT1, TMEM9, VPS13A, CR2, RCL1, VN1R53P, STX1B, CDKL4, DYNC1I2,
ZNF592, RN7SL67P, AC108448.2, VN1R107P, IKBKG, AC004069.2, GIMAP3P, JMY, SUSD1, ARAP1, MYO7A, ARSG, SLAIN1, GNL3LP1, TMEM245, FMNL2, VPS37B, NBAS, RHO, POLR2M, HMGN2P13, IL19, ERRFI1, S100A7P3, KALRN,
LINC00618, YTHDF3, SRIP1, NDUFAF7, TPD52, SLA2, CCDC7, CDH11, JPX, PELATON, PTK2B, WSCD1, PAX9, EPHB1, SUMO2, RNU6-1, CYP4F8, SIGLEC8, DRC9, RN7SL808P, LINC01645, PEDS1, CCDC102B, AKAP13, TRIB1,
SPAG9, HSPB1, NADSYN1, ALDH1A3, CAPN1, WDR91, BST2, RPGR, RAD54L2, PEAR1, ELP4, CENPE, CNTN5, INHBB, ADAM28, RMDN2, F13A1, RNA5SP234, KIAA1755, GABRB3, OSBPL10, BNIP3P22, UNC13C, SEPTIN9, KRT78,
DCHS2, SLC34A1, CDK6, DNAH6, ANO2, OR6K2, RAB31, CFAP54, LEMD1, DYNC1LI2, CCDC175, RPS26P13, LINC02145, LINC00691, MIR633, SCGB2A1, CDK5RAP3, SLC16A9, MIR9-1HG, PPIL4, UNC5CL, STXBP3, BTK, BRD9, GMCL1,
SLC25A35, SLC9A7, PLCB4, LINC01950, PIK3R5, AUTS2, NCKAP1, MECOM, CEMP1, ARHGAP8, MTHFSD, KIF12, SLC22A4, CXCL3, TBC1D9, CCDC13, RPL36AP29, CHRNB4, SLC35E3, MYO1D, IL2RA, OR3A5P, SREBF2-AS1, NGEF, AF127936.5,
GABRA5, NLRP12, AC012506.3, DRP2, ATP6V1H, DIP2C, IFT56, KNOP1P3, AC012501.3, MIR101, FAM8A6P, SMIM7, HNRNPA1P23, H3C9P, MAD1L1, ANKRD34C, SLC25A14, NCAPD2, MX2, ALB, PHOSPHO1, LINC01377, SNOU13.17, UPK3A, MIR4660,
CD163L1, IVD, ZNF827, QRICH2, IL5, SNX8, BANF1P1, NMNAT2, FCER1A, MSRA, TTC4P1, PTPRA, CD70, PGAP4, CTTNBP2, HDAC1, KCNK2, UROD, GRID2, SAE1, CNTNAP2, MCM5, AC009310.1, HSPA8P13, UGT1A12P,
CTLA4, RNU1-4, TUFMP1, IL2, CDC16, SLC46A2, Y_RNA.625, RPF2P2, U3.43, SPAG16, DYNC1I1, SS18, RPL7AP11, QTMAN, PARVB, Y_RNA.256, CTD, ZSCAN10, TAS2R62P, OR4C4P, MIR4731, GRM4, TNS3, HLCS, NEK7,
RPS27AP7, PARD3, RPL12P31, INHBA, RNF220, LINC01375, SNRPGP11, DIMT1P1, ASAH1, LRP1B, UHRF2, EPS15L1, EYS, AC114783.1, GINS4, NRAD1, FLNB, CSMD3, PSME4, ASIC2, USP50, AC006042.8, FRMPD1, LINC01398, ZNF678,
MIR5089, RP1, GLI1, ELF2, EFCAB3, SLC8A1, CCDC171, OR6B2, DDX53, CDH18, KRT8P30, PPIAP15, SAMD12, CD8B, NBN, SGCZ, DEMA1, USP2, CLEC5A, ERO1B, RN7SL251P, SNORA26, RN7SKP89

Confidence D, positive mode of regulation (8):
- BCL2 (BCL2 apoptosis regulator)
- CDK4 (cyclin dependent kinase 4)
- GATA3 (GATA binding protein 3)
- HBE1 (hemoglobin subunit epsilon 1)
- IL4 (interleukin 4)
- MKI67 (marker of proliferation Ki-67)
- SPARC (secreted protein acidic and cysteine rich)
- SPI1 (Spi-1 proto-oncogene)
